microRNA set: testosterone 6-beta-hydroxylase activity (GO:0050649)
Species: Homo sapiens
Database: miEAA, GO Annotations indirect mature

microRNAs (18):
hsa-miR-122-5p, hsa-miR-2115-5p, hsa-miR-27b-3p, hsa-miR-3161, hsa-miR-3191-5p, hsa-miR-335-5p, hsa-miR-3690, hsa-miR-4254, hsa-miR-4438, hsa-miR-4768-5p, hsa-miR-504-3p, hsa-miR-516a-3p, hsa-miR-516b-3p, hsa-miR-599, hsa-miR-6728-3p, hsa-miR-6809-3p, hsa-miR-6833-3p, hsa-miR-7162-5p
